Synaptic term: regulation of trans-synaptic signaling by BDNF, modulating synaptic transmission
Species: Homo sapiens
Database: SynGO
GO term: GO:0150035

Annotated genes (1):
- SYT4 (synaptotagmin 4): PMID 19448629 (cultneuron, confocal, patchclamp, field, elisa, knockout, overexpression)
